ENOXACIN
Homo sapiens, Probes & Drugs

Targets (11):
- ATP6V1B2 (ATPase H+ transporting V1 subunit B2): inhibitor; biochemical pActivity 5.0
- EDNRA (endothelin receptor type A): biochemical pActivity 4.95
- GYRA: biochemical pActivity 4.85
- GYRB: biochemical pActivity 4.85
- LMNA (lamin A/C): biochemical pActivity 5.9
- PARC: inhibitor; drug target
- TARBP2 (TARBP2 subunit of RISC loading complex): biochemical pActivity 4.9
- TBXA2R (thromboxane A2 receptor): biochemical pActivity 5.22
- TOP2A (DNA topoisomerase II alpha): inhibitor
- TOP2B (DNA topoisomerase II beta): inhibitor
- TOPB: inhibitor; drug target
